Organism: Homo sapiens
Source: miEAA, GO Annotations indirect mature

microRNAs (8):
- hsa-miR-1251-3p
- hsa-miR-4446-3p
- hsa-miR-5088-5p
- hsa-miR-4705
- hsa-miR-31-3p
- hsa-miR-670-3p
- hsa-miR-3158-3p
- hsa-miR-1238-3p

microRNA set: neurexin clustering involved in presynaptic membrane assembly (GO:0097115)
